eukaryotic 43S preinitiation complex
Rattus norvegicus, Gene Ontology annotations

A protein complex composed of the 40S ribosomal subunit plus eIF1, eIF1A, eIF3, eIF5, and eIF2-GTP-bound methionyl-initiator methionine tRNA.

Identifier: GO:0016282
Synonyms: eukaryotic 43S pre-initiation complex
Parent terms: is a cytosolic translation preinitiation complex
Aspect: cellular component
Evidence codes: IBA biological aspect of ancestor; IEA electronic annotation; ISO sequence orthology

Genes annotated directly (5):
- Eif3h (eukaryotic translation initiation factor 3, subunit H): part of, IBA; IEA
- Eif1b (eukaryotic translation initiation factor 1B): part of, IBA
- Eif1ax (eukaryotic translation initiation factor 1A, X-linked): part of, ISO
- Dhx29 (DExH-box helicase 29): part of, IEA; ISO
- Eif1 (eukaryotic translation initiation factor 1): part of, ISO

Genes annotated directly: part of, IEA (14):
Dcdc2b, Eif3a, Eif3b, Eif3c, Eif3d, Eif3e, Eif3el1, Eif3f, Eif3g, Eif3i, Eif3j, Eif3k, Eif3l, Eif3m
